Organism: Homo sapiens
Source: Harmonizome dataset GeneRIF Biological Term Annotations
Set type: biological term
Association: gene-biological term associations from literature-supported statements describing functions of genes
Measurement: association by literature curation

Genes (11):
TPI1, PREP, PTPN6, LPXN, ENO2, IL2, PKM, PEPD, PTPRC, PCK1, PTPN12

Set: pep
